Organism: Rattus norvegicus
Source: Gene Ontology annotations
Aspect: biological process
Evidence codes: IEA electronic annotation; ISO sequence orthology

Genes annotated directly (7):
- Cfh (complement factor H): acts upstream of or within, ISO
- Lin54 (lin-54 DREAM MuvB core complex component): acts upstream of or within, ISO
- Mcm3ap (minichromosome maintenance complex component 3 associated protein): involved in, IEA; ISO
- Setd2 (SET domain containing 2, histone lysine methyltransferase): involved in, IEA; ISO
- Smarca2 (SWI/SNF related BAF chromatin remodeling complex subunit ATPase 2): involved in, IEA
- Smarca4 (SWI/SNF related BAF chromatin remodeling complex subunit ATPase 4): involved in, IEA
- Supt16h (SPT16 homolog, facilitates chromatin remodeling subunit): involved in, IEA

Further genes annotated to more specific terms (97):
Mcm2, H3c15, Hist2h2aa2, H1f6, Hmgb2l2, Nap1l2, Padi4, Tspyl5, Smyd3, Nasp, Hist1h2al1, Tspy26, Smarca5, Hils1, H2ac4, Dnajc9, H1f0, H1f1, Atad2, Shprh, H2ac23, Set, H2bc1, H2ac20, Sox9,
Setl1, Setsip, Kat6b, Rsf1, Asf1b, Tspyl4, Grwd1, H4f3, Nap1l5, Hist1h2ao, H3c1, H4c14, H2ac25, H2ab2, H3c13, H3f3a, Macroh2a2, H2ac10, H3f3l1, Hmgb2l1, Naa60, Baz1a, Hmgb2, Pole3, H4c1,
Hist1h2an, Nap1l3, H1f10, Atad2b, H4cl1, H2ac18, H1f2, LOC120097727, H2ac21, H2ax, H1f8, Tspyl1, H1f4, Setl2, H2ac12, Chaf1b, Ssrp1, Kat6a, Asf1a, Hist1h2af, H2ac1, LOC317165, Mpo, H2aj, Hist1h2ah,
Chrac1, Nap1l1, H3f3b, Hist1h2ac, Sart3, H1f5, Hmgb1, Nap1l4, H3c10, Hist1h3b, Spty2d1, Macroh2a1, Tnp1, LOC100910554, H4c8, Nap1l6, hist1h2ail2, Hist1h2ai, Tspy1, Tspyl2, Npm1, Hp1bp3

GO term: nucleosome organization
A process that is carried out at the cellular level which results in the assembly, arrangement of constituent parts, or disassembly of one or more nucleosomes.
Identifier: GO:0034728
Synonyms: nucleosome organisation
Parent terms: is a chromatin remodeling; is a protein-DNA complex organization
Child terms with annotated genes: nucleosome assembly (72); nucleosome disassembly (29)
